Organism: Saccharomyces cerevisiae S288C
Source: Gene Ontology annotations
Aspect: biological process
Evidence codes: IGI genetic interaction; IMP mutant phenotype

Genes annotated directly (2):
- GCN20 (putative AAA family ATPase GCN20): involved in, IMP PMID:7621831
- VAC14 (Vac14p): involved in, IGI with FAB1 (part of cellular hyperosmotic response; has input FAB1) PMID:11889142; IMP (part of cellular hyperosmotic response; has input FAB1) PMID:11889142; IGI with VAC7, FIG4 (has input FAB1) PMID:14528018

Further genes annotated to more specific terms (11):
- CDC11 (septin CDC11)
- CDC12 (septin CDC12)
- DBF4 (protein serine/threonine kinase activating protein DBF4)
- GCN1 (Gcn1p)
- MOB2 (Mob2p)
- RPP1B (ribosomal protein P1 RPP1B)
- RPS10A (40S ribosomal protein eS10 RPS10A)
- RPS10B (40S ribosomal protein eS10 RPS10B)
- SLI15 (Sli15p)
- SSP2 (Ssp2p)
- STE5 (Ste5p)

GO term: positive regulation of phosphorylation
Any process that activates or increases the frequency, rate or extent of addition of phosphate groups to a molecule.
Identifier: GO:0042327
Synonyms: up regulation of phosphorylation; up-regulation of phosphorylation; upregulation of phosphorylation
Parent terms: is a regulation of phosphorylation; is a positive regulation of phosphate metabolic process
Regulates: positively regulates phosphorylation
Child terms with annotated genes: positive regulation of protein phosphorylation (11); positive regulation of kinase activity (5)
